Organism: Xenopus tropicalis
Source: Alliance of Genome Resources disease annotations
Evidence codes: IEA electronic annotation

Associated genes (4):
- f8 (coagulation factor 8): marker via orthology, IEA based on F8 (Hsa)
- itga2 (integrin subunit alpha 2): implicated via orthology, IEA based on ITGA2 (Hsa)
- itga2b (integrin subunit alpha 2b): implicated via orthology, IEA based on ITGA2B (Hsa)
- vwf: marker via orthology, IEA based on VWF (Hsa) | implicated via orthology, IEA based on VWF (Hsa), Vwf (Mmu)

Disease: von Willebrand's disease 2
A von Willebrand's disease characterized by qualitative but not quantitative abnormalities of the VWF protein that has material basis in mutation in the VWF gene which maps to chromosome 12p13.
Identifier: DOID:0060574
Synonyms: type IIA von Willebrand disease; Type IIB von Willebrand Disease; Type IIM von Willebrand Disease; Type IIN von Willebrand Disease; Type II von Willebrand Disease; Von Willebrand disease II
Parent terms: is a von Willebrand's disease
